Transcription factor: ZNF750 (zinc finger protein 750)
Species: Homo sapiens
Database: ChEA3 tissue library, pancreas
Content: genes co-expressed with the factor in samples of this tissue

Co-expressed genes (300):
FAT2 MED15P8 KCNJ18 CALML3 SAGE1 RP11-555K2.1 CPS1 IGHVII-44-2 MARK2P11 SERPINB13 PPDPFL EPPK1 RP4-761I2.5 SERPINB3 RP11-555K2.2 WNT3A LA16C-2F2.5 IRX4 IGHV7-40 AC009477.7 RASSF10 RP11-666A20.3 DSC3 CTB-47B8.5 THSD4
KRT17 LAMB4 CTD-2135J3.4 SLCO1C1 IGHVIV-44-1 QRSL1P1 RHOV CNR1 NOTCH3 LYPD3 QRFPR FGF21 TP63 IRX3 FZD10 HR KRT17P3 CLDN8 TYRL MOCOS TRIM29 CH507-42P11.8 NOTCH1 CNOT6LP1 CELSR1
GPR141 DMRT3 POLD2P1 SP6 PLEKHG4 ASS1 SLC7A5 TGM1 NRARP RPRM RP11-754I20.1 PKP1 KRT5 CBX4 ADARB2 DGKZP1 RP11-666O2.4 IL20 KCTD15 CAPNS2 RP11-374M1.11 RP11-49I11.3 RP11-167P22.5 PGLYRP3 LTBP4
FNDC10 CYP4F27P TRIB3 PAX7 RBMXP4 FASN BAGE5 HLA-U OR8K4P NF1P10 YAP1 JAG2 AQP3 BCAM RP11-373A6.1 FOSB KRT83 CTB-60B18.23 VIT PGLYRP4 RARRES1 KRT17P6 RP11-495P10.9 ANKRD9 ASS1P11
CT45A5 DSG3 SOX15 CERS3 RAET1G SCGB1A1 MEGF8 TP73 FAR2P4 CT83 RPTN CCDC97 RP11-261C10.8 SLPI S100A2 ADAMTS20 RXRA TPBG NKX2-1 PIP STC2 SHANK2 TNPO1P2 ARHGEF4 HSPA8P13
MUC21 LGALS7B AGRN LAMA5 ABCA12 CASKIN1 MICALL1 CELSR2 RP11-288C17.1 AKAP8P1 HCAR2 RP11-81M19.3 IRF6 NCCRP1 KSR1 KIF26A DLG5 HMX1 SLC6A15 RUNX3 CEBPB BBOX1 TMPRSS11E GREP1 PANX2
ATP6V1B1 CBARP RP11-746M1.8 PI3 SBSN HP SLC1A5 HES2 RHOBTB2 NECTIN1 WNT6 VCX CALML5 ST6GALNAC2 MMP17 ZNHIT1P1 SLC6A14 GML FAM181A FOXD3 RP11-666O2.5 EGR1 SLC6A9 PALM SAA4
GJD3 BNIPL TFAP2B SOX7 RP11-143E21.1 SMOX ALDH3B2 CIC AHR DHCR24 CTB-60B18.22 PTPRQ RP4-738P11.3 SKI OBP2A RYR1 RP11-267M23.5 CARS1P2 ZNF219 CLSTN1 USP31 S100A7 ITGB8 SUSD2 CLDN1
IRX5 AMTN SREBF1 RP11-776K3.1 RP11-632C17__A.1 EPGN GPC1 LILRP1 CNOT12 RP11-502M1.1 AC023274.6 RP1-85D24.2 DMRTA2 IER2 SH3BP1 KLF5 TLE3 RNF44 IL33R SP9 RP4-738P11.4 ERF TMEM213 RP13-492C18.1 ADCY3
PLXNA1 UST NF1P8 PRSS36 GLI3 RP11-44F21.4 GAA SLC24A3 SPDYE14 SPINT1 C9 SLC2A1 KRT17P2 ATP13A5 SPINK5 KAZN KCNG1 PPP1R26 TBC1D2 PRDM13 SOX12 EVA1C GAS1 MAML1 RNASE7
SDC1 CDH3 KRT12 MPPED1 NXPH4 ZNF865 FGFBP1 PLK5 MAGEA2 LTB4R2 SLC6A2 KIAA1671 ZNF687 KRT6B GPR153 EYA2 SRCAP SACK1H IL1RAP PRR12 PPAN-P2RY11 SETD1A RP11-1H8.1 CLCA4 SREBF2
STRCP1 HCFC1 RP11-457D20.2 CARTPT SLC44A5 SPRR1A YY1 RP1-130H16.18 N4BP3 RP11-1348G14.6 NR4A1 PTPRU C22orf15 HERC2 RP11-958N24.1 CHRNA9 BLCAP CDKN1C HNRNPUL1 WBP1LP10 RP3-344J20.3 ZNF598 TIGD5 IL1RN CMYA5
